Compound: CI 976
Species: Homo sapiens
Database: Probes & Drugs

Targets (9):
- ACAT1 (acetyl-CoA acetyltransferase 1): biochemical pActivity 6.95
- ALOX15 (arachidonate 15-lipoxygenase): biochemical pActivity 4.5
- CYP3A4 (cytochrome P450 family 3 subfamily A member 4): biochemical pActivity 5.1
- KDM4E (lysine demethylase 4E): biochemical pActivity 4.6
- LEF: biochemical pActivity 4.5
- MAPT (microtubule associated protein tau): biochemical pActivity 4.6
- SOAT1 (sterol O-acyltransferase 1): biochemical pActivity 5.36; cellular pActivity 6.39
- TP53 (tumor protein p53): biochemical pActivity 4.5
- TSHR (thyroid stimulating hormone receptor): biochemical pActivity 4.8
